GO term: poly(A) binding
Species: Homo sapiens
Database: Gene Ontology annotations
Description: Binding to a sequence of adenylyl residues in an RNA molecule, such as the poly(A) tail, a sequence of adenylyl residues at the 3' end of eukaryotic mRNA.
Identifier: GO:0008143
Synonyms: poly(A) binding, within an RNA molecule; poly(rA) binding; poly-A binding; polyadenylate binding
Parent terms: is a poly-purine tract binding
Aspect: molecular function
Evidence codes: IBA biological aspect of ancestor; IDA direct assay; IEA electronic annotation; IEP expression pattern; IMP mutant phenotype; IPI physical interaction; ISS sequence or structural similarity; TAS traceable author statement

Genes annotated directly (17):
- PABPC3 (poly(A) binding protein cytoplasmic 3): enables, IDA PMID:11328870; IBA; IEA
- ZC3H14 (zinc finger CCCH-type containing 14): enables, IEA; ISS; IBA
- DDX1 (DEAD-box helicase 1): enables, IDA PMID:12183465
- RBMS3 (RNA binding motif single stranded interacting protein 3): enables, IDA PMID:10675610; IBA
- ELAVL4 (ELAV like RNA binding protein 4): enables, IDA PMID:12034726
- LARP4 (La ribonucleoprotein 4): enables, IDA PMID:21098120
- DDX3X (DEAD-box helicase 3 X-linked): enables, IDA PMID:18596238
- PPIE (peptidylprolyl isomerase E): enables, IDA PMID:18258190
- FMR1 (fragile X messenger ribonucleoprotein 1): enables, IEP PMID:10496225
- TIA1 (TIA1 cytotoxic granule associated RNA binding protein): enables, TAS PMID:1934064
- HNRNPU (heterogeneous nuclear ribonucleoprotein U): enables, IDA PMID:8174554
- PABPC4 (poly(A) binding protein cytoplasmic 4): enables, IDA PMID:8524242; TAS PMID:9030741; IBA; IEA
- PABPC1L (poly(A) binding protein cytoplasmic 1 like): enables, IMP PMID:37052235; IBA; IEA
- KHDRBS1 (KH RNA binding domain containing, signal transduction associated 1): enables, IDA PMID:21984414; IBA
- EIF4A3 (eukaryotic translation initiation factor 4A3): enables, IDA PMID:10523622
- PABPC1 (poly(A) binding protein cytoplasmic 1): enables, IDA PMID:16804161; IDA PMID:21984414; TAS PMID:2885805; IBA; 1 more
- HNRNPDL (heterogeneous nuclear ribonucleoprotein D like): enables, IDA PMID:9538234

Genes annotated directly: enables, IBA; IEA (4):
PABPC1L2A, PABPN1L, PABPC4L, KHDRBS2

Genes annotated directly: enables, IBA (5):
PABPC5, PABPN1, PAN3, RBMS1, RBMS2

Complexes and other annotated entities (1):
- mCRD-poly(A)-bridging complex: enables, IPI PMID:11051545
